# Cholera

Organism: Homo sapiens
Source: Enrichr library Rare Diseases AutoRIF Gene Lists
Set type: genes associated with a disease
Resource: https://amp.pharm.mssm.edu/geneshot/

Genes (108):
- NGF (nerve growth factor)
- TLR4 (toll like receptor 4)
- CIT (citron rho-interacting serine/threonine kinase)
- CBLIF (cobalamin binding intrinsic factor)
- CD86 (CD86 molecule)
- TRH (thyrotropin releasing hormone)
- APC (APC regulator of Wnt signaling pathway)
- CCL20 (C-C motif chemokine ligand 20)
- CCR5 (C-C motif chemokine receptor 5)
- FGF2 (fibroblast growth factor 2)
- POLE (DNA polymerase epsilon, catalytic subunit)
- C3 (complement C3)
- RS1 (retinoschisin 1)
- MARS1 (methionyl-tRNA synthetase 1)
- ARC (activity regulated cytoskeleton associated protein)
- RHOA (ras homolog family member A)
- BDNF (brain derived neurotrophic factor)
- CA2 (carbonic anhydrase 2)
- FAS (Fas cell surface death receptor)
- REN (renin)
- CD40 (CD40 molecule)
- SLC17A7 (solute carrier family 17 member 7)
- SARS1 (seryl-tRNA synthetase 1)
- CCL2 (C-C motif chemokine ligand 2)
- STAT3 (signal transducer and activator of transcription 3)
- PI3 (peptidase inhibitor 3)
- CA1 (carbonic anhydrase 1)
- CHAT (choline O-acetyltransferase)
- ARF6 (ARF GTPase 6)
- MLN (motilin)
- TNF (tumor necrosis factor)
- SRC (SRC proto-oncogene, non-receptor tyrosine kinase)
- EGF (epidermal growth factor)
- GFAP (glial fibrillary acidic protein)
- COIL (coilin)
- KY (kyphoscoliosis peptidase)
- VIP (vasoactive intestinal peptide)
- BAD (BCL2 associated agonist of cell death)
- C7 (complement C7)
- CCL5 (C-C motif chemokine ligand 5)
- CD14 (CD14 molecule)
- FOXP3 (forkhead box P3)
- TLR2 (toll like receptor 2)
- PTGS2 (prostaglandin-endoperoxide synthase 2)
- EGFR (epidermal growth factor receptor)
- NPS (neuropeptide S)
- GLA (galactosidase alpha)
- APP (amyloid beta precursor protein)
- F12 (coagulation factor XII)
- ADRB2 (adrenoceptor beta 2)
- C2 (complement C2)
- IL13 (interleukin 13)
- GPI (glucose-6-phosphate isomerase)
- SPN (sialophorin)
- IL17C (interleukin 17C)
- TDH (L-threonine dehydrogenase (pseudogene))
- SLC17A6 (solute carrier family 17 member 6)
- MSC (musculin)
- CD4 (CD4 molecule)
- CFTR (CF transmembrane conductance regulator)
- ANG (angiogenin)
- GAN (gigaxonin)
- TYR (tyrosinase)
- RHO (rhodopsin)
- CAV1 (caveolin 1)
- AGA (aspartylglucosaminidase)
- HP (haptoglobin)
- TOP2A (DNA topoisomerase II alpha)
- CHAD (chondroadherin)
- CD80 (CD80 molecule)
- TG (thyroglobulin)
- C5 (complement C5)
- TJP1 (tight junction protein 1)
- INS (insulin)
- NPY (neuropeptide Y)
- STS (steroid sulfatase)
- NTS (neurotensin)
- TAT (tyrosine aminotransferase)
- CXCR4 (C-X-C motif chemokine receptor 4)
- ACE (angiotensin I converting enzyme)
- RAC1 (Rac family small GTPase 1)
- SRI (sorcin)
- STAR (steroidogenic acute regulatory protein)
- CRP (C-reactive protein)
- TGFB1 (transforming growth factor beta 1)
- RELA (RELA proto-oncogene, NF-kB subunit)
- CXCL12 (C-X-C motif chemokine ligand 12)
- GAL (galanin and GMAP prepropeptide)
- OMP (olfactory marker protein)
- APCS (amyloid P component, serum)
- IL10 (interleukin 10)
- SPR (sepiapterin reductase)
- AFM (afamin)
- POMC (proopiomelanocortin)
- CASP3 (caspase 3)
- SST (somatostatin)
- ICAM1 (intercellular adhesion molecule 1)
- C6 (complement C6)
- MPL (MPL proto-oncogene, thrombopoietin receptor)
- FOS (Fos proto-oncogene, AP-1 transcription factor subunit)
- MYD88 (MYD88 innate immune signal transduction adaptor)
- ABO (ABO, alpha 1-3-N-acetylgalactosaminyltransferase and alpha 1-3-galactosyltransferase)
- TPM3 (tropomyosin 3)
- TRPV1 (transient receptor potential cation channel subfamily V member 1)
- PIP (prolactin induced protein)
- KIT (KIT proto-oncogene, receptor tyrosine kinase)
- LTB (lymphotoxin beta)
- MIP (major intrinsic protein of lens fiber)
